Organism: Rattus norvegicus
Source: Gene Ontology annotations
Aspect: biological process
Evidence codes: IEA electronic annotation; IMP mutant phenotype; ISO sequence orthology

Genes annotated directly (2):
- Cttn (cortactin): involved in, IMP PMID:18198194
- Plek2 (pleckstrin 2): involved in, IEA; ISO

Further genes annotated to more specific terms (140):
Abi2 Actr2 Actr3 Akirin1 Anln Apc Aqp1 Arap1 Arhgap35 Arhgef5 Arpc2 Asap1 Atmin Atp7a Auts2 Avil Bbs4 Brk1 C3h15orf62 Carmil2 Ccdc88a Ccl19 Ccl21 Ccp110 Cdc42
Cdc42ep1 Cdc42ep2 Cdc42ep4 Cep120 Cep135 Cfl1 Clrn1 Cobl Cpap Crocc Csf2 Cul3 Cyfip1 Def8 Dnm2 Dnm3 Dock11 Dpysl3 Dynll1 Dzip1 Entr1 Entr1l1 Entr1l2 Entr1l3 Eps8
Eps8l1 Eps8l2 Espn F2rl1 Fam98a Fmr1 Fnbp1l Frmd7 Fscn1 Fuz Gpm6a Gsk3b Hap1 Hdac4 Hras Hsp90aa1 Htt Ift20 Ift88 Il5 Kctd10 Kctd17 Kit Mapk8 Mapk9
Mark4 Mien1 Mns1 Msn Mstn Mtor Myo3a Myo3b Nckap1 Ndel1 Neurl1 Nlgn1 Nme4 Nrp1 Nsf Ocln P2rx7 P2ry12 Palld Palm Pfn1 Pik3r1 Plce1 Plekhm1 Plppr5
Ppp1r35 Pqbp1 Prkcq Rab11fip3 Rabl3 Rac1 Rac2 Rala Rap2a Rapgef2 Rapgef6 Rbx1 Rhoa Rhoq Ripor2 Rp1 Saxo1 Saxol1 Septin7 Septin9 Src Srf Stk26 Tapt1 Tenm2
Tgfb3 Tgfbr1 Tmem216 Tmem67 Tnf Tnik Ttbk2 Twf2 Wasf2 Washc1 Wasl Wnt1 Wrap73 Zmynd10 Zmynd8

GO term: positive regulation of plasma membrane bounded cell projection assembly
Any process that activates or increases the frequency, rate or extent of plasma membrane bounded cell projection assembly.
Identifier: GO:0120034
Parent terms: is a positive regulation of cell projection organization; is a positive regulation of cellular component biogenesis; is a regulation of plasma membrane bounded cell projection assembly
Regulates: positively regulates plasma membrane bounded cell projection assembly
Child terms with annotated genes: positive regulation of lamellipodium assembly (31); positive regulation of pseudopodium assembly (10); positive regulation of cilium assembly (43); positive regulation of filopodium assembly (34); positive regulation of podosome assembly (15); positive regulation of ruffle assembly (16); positive regulation of microvillus assembly (5); positive regulation of bleb assembly (2); positive regulation of dendritic cell dendrite assembly (1)
